# GO0005315 inorganic phosphate transmembrane transporter activity

Organism: Mus musculus
Source: miEAA, miRWalk GO mature

microRNAs (7):
mmu-let-7b-5p, mmu-miR-17-5p, mmu-miR-19b-3p, mmu-miR-301b-3p, mmu-miR-340-5p, mmu-miR-758-3p, mmu-miR-7b-5p
